Cell type: Mast cell, Muscle
Species: Mus musculus
Database: CellMarker 2.0
Cell Ontology: CL:0000097
Papers: Computational reconstruction of the signalling networks surrounding implanted biomaterials from single-cell transcriptomics. Nature biomedical engineering 2021 (PMID 34341534)
Tissue: Muscle
Condition: normal

Marker genes (2):
- Cpa3 (carboxypeptidase A3, mast cell): experiment (PMID 34341534)
- Fcer1a (Fc receptor, IgE, high affinity I, alpha polypeptide): experiment (PMID 34341534)
